abnormal mitotic cell cycle regulation during cellular response to methyl methanesulfonate
Schizosaccharomyces pombe, PomBase single-locus phenotype annotations

A cellular response phenotype observed in the vegetative growth phase of the life cycle in which the regulation of the mitotic cell cycle in response to methyl methanesulfonate (MMS) is abnormal. Normally, cell cycle progression is slowed or arrested transiently following exposure to MMS. The most common abnormality is for the cell cycle to progress as in the absence of MMS.

Identifier: FYPO:0005268
Synonyms: abnormal cell cycle regulation during cellular response to methyl methanesulfonate; abnormal cell cycle regulation during cellular response to methyl methanesulfonate during mitotic cell cycle; abnormal mitotic cell cycle delay following methyl methanesulfonate exposure; abnormal mitotic cell cycle regulation during cellular response to methyl methanesulfonate during vegetative growth; abnormal mitotic cell cycle regulation during cellular response to methyl methanesulphonate; abnormal mitotic cell cycle regulation during cellular response to MMS
Parent terms: is a abnormal regulation of mitotic cell cycle; is a abnormal cellular process during vegetative growth
Child terms with annotated genes: increased duration of mitotic DNA damage checkpoint during cellular response to methyl methanesulfonate (1); abnormal S-phase DNA damage checkpoint during cellular response to methyl methanesulfonate (4)

Genes whose perturbation gives this phenotype (5):
- hst4 (histone deacetylase, Sirtuin family, NAD-dependent Hst4): hst4-4SA (amino_acid_mutation, Not assayed or wild type, microscopy) PMID:34608864
- mre11 (Mre11 nuclease): mre11-D65N (amino_acid_mutation, Not assayed or wild type, Flow cytometry data) PMID:19211838; mre11delta (deletion, Flow cytometry data) PMID:12944482; mre11delta (deletion, Flow cytometry data) PMID:19211838; 2 more
- nbs1 (Mre11 complex BRCT domain subunit Nbs1): nbs1delta (deletion, Flow cytometry data) PMID:12944482
- rad50 (DNA repair protein Rad50): rad50delta (deletion, Flow cytometry data) PMID:12944482
- rfc3 (DNA replication factor C complex subunit Rfc3): rfc3-1 (amino_acid_mutation, Not assayed or wild type, microscopy) PMID:10588638

Further genes annotated to more specific terms (5):
cds1 mrc1 pol1 swi1 wdr70
